Organism: Homo sapiens
Source: Probes & Drugs

Targets (12):
- CA1 (carbonic anhydrase 1): biochemical pActivity 6.05
- CA12 (carbonic anhydrase 12): biochemical pActivity 8.09
- CA13 (carbonic anhydrase 13): biochemical pActivity 6.02
- CA14 (carbonic anhydrase 14): biochemical pActivity 6.07
- CA2 (carbonic anhydrase 2): biochemical pActivity 7.61
- CA3 (carbonic anhydrase 3): biochemical pActivity 5.92
- CA4 (carbonic anhydrase 4): biochemical pActivity 7.04
- CA5A (carbonic anhydrase 5A): biochemical pActivity 5.86
- CA5B (carbonic anhydrase 5B): biochemical pActivity 5.8
- CA6 (carbonic anhydrase 6): biochemical pActivity 5.85
- CA7 (carbonic anhydrase 7): biochemical pActivity 7.04
- CA9 (carbonic anhydrase 9): biochemical pActivity 8.15

Compound: Decane-1,10-Diyl Disulfamate
